Organism: Macaca mulatta
Source: Gene Ontology annotations
Aspect: cellular component
Evidence codes: IBA biological aspect of ancestor; IEA electronic annotation

Genes annotated directly (5):
- ANKRA2 (ankyrin repeat family A member 2): colocalizes with, IEA
- CCDC8 (coiled-coil domain containing 8): part of, IBA; IEA
- CUL7 (cullin 7): part of, IBA; IEA
- FBXW8 (F-box and WD repeat domain containing 8): colocalizes with, IEA
- OBSL1 (obscurin like cytoskeletal adaptor 1): part of, IBA; IEA

GO term: 3M complex
A protein complex, at least composed of CUL7, CCDC8 and OBSL1, that is required for maintaining microtubule and genome integrity.
Identifier: GO:1990393
Parent terms: is a protein-containing complex
